# endodermal digestive tract morphogenesis (GO:0061031)

Organism: Mus musculus
Source: miEAA, GO Annotations indirect mature

microRNAs (14):
- mmu-miR-410-3p
- mmu-miR-338-3p
- mmu-miR-340-5p
- mmu-miR-758-3p
- mmu-miR-344e-3p
- mmu-miR-467f
- mmu-miR-669f-3p
- mmu-miR-206-3p
- mmu-miR-181a-5p
- mmu-miR-362-5p
- mmu-miR-494-3p
- mmu-miR-466l-3p
- mmu-miR-466f-3p
- mmu-miR-344d-3p
